Relations of Homo sapiens CTNNBL1 in curated interaction databases, through Pathway Commons

CTNNBL1 interacts with ACTA1 (BioGRID) [PMID 21385873]; AGRN (BioGRID) [PMID 29872149]; AICDA (BioGRID) [PMID 21385873, 23277564, 34983926]; ATG16L1 (BioGRID) [PMID 30196744]; BCAS2 (IntAct/BioGRID) [PMID 20176811, 26344197, 35271311]; BCL6 (BioGRID) [PMID 35008187]; BEX3 (IntAct/BioGRID) [PMID 25416956]; BIRC3 (BioGRID) [PMID 30948266]; BRD4 (BioGRID) [PMID 32416067]; BUD31 (IntAct/BioGRID) [PMID 22365833]; CATIP (IntAct/BioGRID) [PMID 25416956]; CDC5L (IntAct/BioGRID) [PMID 20176811, 21385873, 24269683, 24598747, 29395067, 35271311 and 1 more]; CDCA7L (IntAct/BioGRID) [PMID 25416956, 29892012]; CENPM (BioGRID) [PMID 33961781]; CIT (BioGRID) [PMID 31586073]; CLEC3A (IntAct/BioGRID) [PMID 28514442, 33961781]; CREBZF (IntAct/BioGRID) [PMID 25416956]; CRNKL1 (BioGRID) [PMID 35271311, 35831314]; CUL3 (BioGRID) [PMID 35563538]; CWC15 (IntAct/BioGRID) [PMID 20176811, 22365833, 26186194, 28514442, 33961781, 35271311]; CXCL14 (BioGRID) [PMID 33961781]; CYP1A1 (IntAct/BioGRID) [PMID 26186194, 28514442, 33961781]; DDX21 (BioGRID) [PMID 21385873]; DDX41 (IntAct) [PMID 25920683]; DUSP23 (IntAct/BioGRID) [PMID 28514442, 33961781].
CTNNBL1 interacts with DUXAP10 (BioGRID) [PMID 33961781]; EFTUD2 (BioGRID) [PMID 28515276]; ERP29 (BioGRID) [PMID 34133714]; ESR1 (IntAct/BioGRID) [PMID 31527615]; EWSR1 (BioGRID) [PMID 24999758]; EZH2 (BioGRID) [PMID 27634302]; FGB (IntAct/BioGRID) [PMID 28514442, 33961781]; FZR1 (BioGRID) [PMID 33306668]; G3BP1 (IntAct/BioGRID) [PMID 26496610]; GGH (BioGRID) [PMID 33961781]; H2AX (BioGRID) [PMID 28242625]; H3C1 (IntAct/BioGRID) [PMID 29568061]; H3C10 (IntAct/BioGRID) [PMID 29568061]; H3C11 (IntAct/BioGRID) [PMID 29568061]; H3C12 (IntAct/BioGRID) [PMID 29568061]; H3C2 (IntAct/BioGRID) [PMID 29568061]; H3C3 (IntAct/BioGRID) [PMID 29568061]; H3C4 (IntAct/BioGRID) [PMID 29568061]; H3C6 (IntAct/BioGRID) [PMID 29568061]; H3C7 (IntAct/BioGRID) [PMID 29568061]; H3C8 (IntAct/BioGRID) [PMID 29568061]; H4C1 (BioGRID) [PMID 21385873]; H4C11 (BioGRID) [PMID 21385873]; H4C12 (BioGRID) [PMID 21385873]; H4C13 (BioGRID) [PMID 21385873].
CTNNBL1 interacts with H4C14 (BioGRID) [PMID 21385873]; H4C15 (BioGRID) [PMID 21385873]; H4C16 (BioGRID) [PMID 21385873]; H4C2 (BioGRID) [PMID 21385873]; H4C3 (BioGRID) [PMID 21385873]; H4C4 (BioGRID) [PMID 21385873]; H4C5 (BioGRID) [PMID 21385873]; H4C6 (BioGRID) [PMID 21385873]; H4C8 (BioGRID) [PMID 21385873]; H4C9 (BioGRID) [PMID 21385873]; HECW2 (BioGRID) [PMID 24163370]; HMGB1 (IntAct/BioGRID) [PMID 29721183]; HNF4A (BIND) [PMID 14988562]; HNRNPA2B1 (BioGRID) [PMID 35831314]; HNRNPC (BioGRID) [PMID 35831314]; HNRNPK (IntAct/BioGRID) [PMID 22365833]; HNRNPM (BioGRID) [PMID 35831314]; HOXB5 (IntAct/BioGRID) [PMID 26186194, 28514442, 33961781]; HSPA1A (BioGRID) [PMID 32687490]; HSPA1B (BioGRID) [PMID 32687490]; HSPA4 (BioGRID) [PMID 21385873]; HSPA7 (BioGRID) [PMID 32687490]; HSPA8 (IntAct/BioGRID) [PMID 20176811, 35831314]; IK (IntAct/BioGRID) [PMID 22365833]; ISY1 (BioGRID) [PMID 35271311].
CTNNBL1 interacts with JUN (IntAct) [PMID 25609649]; KCTD10 (BioGRID) [PMID 31280863]; KIF3A (IntAct/BioGRID) [PMID 26496610]; KPNA1 (BioGRID) [PMID 21385873, 33961781]; KPNA2 (BioGRID) [PMID 21385873]; LDOC1 (IntAct/BioGRID) [PMID 25416956, 31515488]; LSM2 (BioGRID) [PMID 29395067]; LUC7L (IntAct/BioGRID) [PMID 22365833]; MAP4K4 (BioGRID) [PMID 32640226]; MAPK8IP2 (IntAct/BioGRID) [PMID 25814554]; MED4 (IntAct/BioGRID) [PMID 25416956]; MEOX2 (IntAct/BioGRID) [PMID 25416956]; MKI67 (IntAct/BioGRID) [PMID 26949251]; MYC (BioGRID) [PMID 29467282, 36424410]; NEIL1 (BioGRID) [PMID 33961781]; NPM1 (BioGRID) [PMID 21385873]; NR2C2 (BioGRID) [PMID 30463901]; NSRP1 (IntAct/BioGRID) [PMID 22365833]; NUPR1 (BioGRID) [PMID 32780723]; PLRG1 (IntAct/BioGRID) [PMID 20176811, 21385873, 35271311]; PPIE (BioGRID) [PMID 35271311]; PPP1R8 (IntAct/BioGRID) [PMID 22365833]; PRDM4 (IntAct/BioGRID) [PMID 25416956]; PRKN (BioGRID) [PMID 35256949, 35509820]; PRMT5 (BioGRID) [PMID 21385873].
CTNNBL1 interacts with PRP4K (BioGRID) [PMID 35271311]; PRPF19 (IntAct/BioGRID) [PMID 20176811, 21385873, 28514442, 29395067, 33961781, 35271311 and 1 more]; PRPF3 (IntAct/BioGRID) [PMID 22365833]; PRPF31 (IntAct/BioGRID) [PMID 21385873, 24269683]; RAD18 (BioGRID) [PMID 31076518]; RAF1 (BioGRID) [PMID 36244648]; RARA (BioGRID) [PMID 21385873]; RBM39 (BioGRID) [PMID 21385873, 35271311]; RBM45 (IntAct/BioGRID) [PMID 26496610]; RBM6 (BioGRID) [PMID 35271311]; RECQL4 (BioGRID) [PMID 29229926]; RNF123 (BioGRID) [PMID 29676528]; RNF40 (BioGRID) [PMID 35271311]; RPL35A (BioGRID) [PMID 33961781]; RPS24 (BioGRID) [PMID 33961781, 34079125]; RPS9 (BioGRID) [PMID 33961781]; SERBP1 (BioGRID) [PMID 33961781]; SF3A1 (BioGRID) [PMID 35271311, 35831314]; SF3A2 (IntAct/BioGRID) [PMID 17332742, 35831314]; SF3A3 (BioGRID) [PMID 35831314]; SF3B2 (BioGRID) [PMID 35831314]; SF3B4 (BioGRID) [PMID 35831314]; SIRT7 (BioGRID) [PMID 32711345]; SKA3 (BioGRID) [PMID 33106477]; SNCA (BioGRID) [PMID 36634849].
CTNNBL1 interacts with SNRNP200 (BioGRID) [PMID 35831314]; SNRNP27 (IntAct/BioGRID) [PMID 28514442, 33961781]; SNRNP40 (BioGRID) [PMID 37689310]; SNRNP70 (BioGRID) [PMID 35831314]; SNRPA (BioGRID) [PMID 35271311, 35831314]; SNRPB (BioGRID) [PMID 35271311]; SNRPC (BioGRID) [PMID 35271311]; SNRPF (BioGRID) [PMID 35271311]; SNW1 (IntAct/BioGRID) [PMID 22365833, 35831314]; SPP1 (IntAct/BioGRID) [PMID 16189514]; SRPK2 (IntAct/BioGRID) [PMID 22365833]; STAMBP (IntAct/BioGRID) [PMID 16730941]; STAT1 (BioGRID) [PMID 21385873]; STAU1 (BioGRID) [PMID 30948266]; SUMO2 (BioGRID) [PMID 32786267]; SURF6 (BioGRID) [PMID 33961781]; TBK1 (BioGRID) [PMID 27035970]; THAP2 (IntAct/BioGRID) [PMID 26186194, 28514442, 33961781]; TLK2 (IntAct) [PMID 33323470]; TOP1 (BioGRID) [PMID 35271311]; TRIM28 (BioGRID) [PMID 29955894]; TRIM67 (BioGRID) [PMID 36215168]; U2AF2 (BioGRID) [PMID 35831314]; U2SURP (IntAct/BioGRID) [PMID 22365833]; USP47 (IntAct/BioGRID) [PMID 28514442, 33961781].
CTNNBL1 interacts with VCP (BioGRID) [PMID 23383273]; VPS50 (IntAct/BioGRID) [PMID 30021884]; WBP11 (IntAct/BioGRID) [PMID 22365833]; WDR77 (BioGRID) [PMID 21385873]; WRN (IntAct/BioGRID) [PMID 30021884]; XAB2 (BioGRID) [PMID 35271311]; ZC3H18 (BioGRID) [PMID 29298432]; ZCCHC10 (IntAct/BioGRID) [PMID 22365833]; ZMYM6 (BioGRID) [PMID 33961781]; ZMYND8 (BioGRID) [PMID 31753913]; ZNF331 (IntAct/BioGRID) [PMID 28514442, 33961781]; ZNF394 (IntAct/BioGRID) [PMID 28514442, 33961781]; ZNF689 (BioGRID) [PMID 33961781]; ZNF830 (BioGRID) [PMID 35271311]; ZRANB1 (BioGRID) [PMID 35944360].
CTNNBL1 is in a complex with ACIN1 (CORUM) [PMID 12226669]; ALYREF (CORUM) [PMID 12226669]; AQR (CORUM) [PMID 12226669]; BCAS2 (IntAct/CORUM) [PMID 12226669, 14681455, 20176811, 23742842, 26381213]; BUD13 (CORUM) [PMID 12226669]; BUD31 (CORUM) [PMID 12226669]; CACTIN (CORUM) [PMID 12226669]; CD2BP2 (CORUM) [PMID 12226669]; CDC40 (CORUM) [PMID 12226669]; CDC5L (IntAct/CORUM) [PMID 12226669, 14681455, 20176811, 23742842, 26381213]; CDK12 (CORUM) [PMID 12226669]; CFAP20 (CORUM) [PMID 12226669]; CIRBP (CORUM) [PMID 12226669]; CPSF6 (CORUM) [PMID 12226669]; CRNKL1 (CORUM) [PMID 12226669]; CWC15 (IntAct/CORUM) [PMID 12226669, 14681455, 20176811, 23742842, 26381213]; CWC22 (CORUM) [PMID 12226669]; DDX17 (CORUM) [PMID 12226669]; DDX23 (CORUM) [PMID 12226669]; DDX39B (CORUM) [PMID 12226669]; DDX3X (CORUM) [PMID 12226669]; DDX41 (CORUM) [PMID 12226669]; DDX46 (CORUM) [PMID 12226669]; DDX5 (CORUM) [PMID 12226669]; DHX15 (CORUM) [PMID 12226669].
CTNNBL1 is in a complex with DHX16 (CORUM) [PMID 12226669]; DHX38 (CORUM) [PMID 12226669]; DHX8 (CORUM) [PMID 12226669]; DHX9 (CORUM) [PMID 12226669]; DNAJC8 (CORUM) [PMID 12226669]; EFTUD2 (CORUM) [PMID 12226669]; EIF4A3 (CORUM) [PMID 12226669]; ESS2 (CORUM) [PMID 12226669]; HSPA8 (IntAct) [PMID 14681455, 20176811, 23742842, 26381213]; HTATSF1 (CORUM) [PMID 12226669]; IGF2BP3 (CORUM) [PMID 12226669]; IK (CORUM) [PMID 12226669]; ISY1 (CORUM) [PMID 12226669]; LSM2 (CORUM) [PMID 12226669]; LSM3 (CORUM) [PMID 12226669]; LSM4 (CORUM) [PMID 12226669]; LSM6 (CORUM) [PMID 12226669]; LSM7 (CORUM) [PMID 12226669]; LUC7L3 (CORUM) [PMID 12226669]; MAGOH (CORUM) [PMID 12226669]; MFAP1 (CORUM) [PMID 12226669]; MOV10 (CORUM) [PMID 12226669]; MTREX (CORUM) [PMID 12226669]; NCBP1 (CORUM) [PMID 12226669]; NCBP2 (CORUM) [PMID 12226669].
CTNNBL1 is in a complex with NUDT21 (CORUM) [PMID 12226669]; PABPC1 (CORUM) [PMID 12226669]; PAXBP1 (CORUM) [PMID 12226669]; PLRG1 (IntAct/CORUM) [PMID 12226669, 14681455, 20176811, 23742842, 26381213]; PPIE (CORUM) [PMID 12226669]; PPIH (CORUM) [PMID 12226669]; PPIL1 (CORUM) [PMID 12226669]; PPIL2 (CORUM) [PMID 12226669]; PPIL3 (CORUM) [PMID 12226669]; PPM1G (CORUM) [PMID 12226669]; PPWD1 (CORUM) [PMID 12226669]; PRP4K (CORUM) [PMID 12226669]; PRPF18 (CORUM) [PMID 12226669]; PRPF19 (IntAct/CORUM) [PMID 12226669, 14681455, 20176811, 23742842, 26381213]; PRPF3 (CORUM) [PMID 12226669]; PRPF31 (CORUM) [PMID 12226669]; PRPF4 (CORUM) [PMID 12226669]; PRPF40A (CORUM) [PMID 12226669]; PRPF6 (CORUM) [PMID 12226669]; PRPF8 (CORUM) [PMID 12226669]; PUF60 (CORUM) [PMID 12226669]; RBM15 (CORUM) [PMID 12226669]; RBM17 (CORUM) [PMID 12226669]; RBM22 (CORUM) [PMID 12226669]; RBM25 (CORUM) [PMID 12226669].
CTNNBL1 is in a complex with RBM39 (CORUM) [PMID 12226669]; RBM8A (CORUM) [PMID 12226669]; RNPS1 (CORUM) [PMID 12226669]; SART1 (CORUM) [PMID 12226669]; SF1 (CORUM) [PMID 12226669]; SF3A1 (CORUM) [PMID 12226669]; SF3A2 (CORUM) [PMID 12226669]; SF3A3 (CORUM) [PMID 12226669]; SF3B1 (CORUM) [PMID 12226669]; SF3B2 (CORUM) [PMID 12226669]; SF3B3 (CORUM) [PMID 12226669]; SF3B4 (CORUM) [PMID 12226669]; SF3B6 (CORUM) [PMID 12226669]; SLU7 (CORUM) [PMID 12226669]; SMNDC1 (CORUM) [PMID 12226669]; SMU1 (CORUM) [PMID 12226669]; SNRNP200 (CORUM) [PMID 12226669]; SNRNP27 (CORUM) [PMID 12226669]; SNRNP40 (CORUM) [PMID 12226669]; SNRNP70 (CORUM) [PMID 12226669]; SNRPA (CORUM) [PMID 12226669]; SNRPA1 (CORUM) [PMID 12226669]; SNRPB (CORUM) [PMID 12226669]; SNRPB2 (CORUM) [PMID 12226669]; SNRPC (CORUM) [PMID 12226669].
CTNNBL1 is in a complex with SNRPD1 (CORUM) [PMID 12226669]; SNRPD2 (CORUM) [PMID 12226669]; SNRPD3 (CORUM) [PMID 12226669]; SNRPE (CORUM) [PMID 12226669]; SNRPF (CORUM) [PMID 12226669]; SNRPG (CORUM) [PMID 12226669]; SNU13 (CORUM) [PMID 12226669]; SNW1 (CORUM) [PMID 12226669]; SPEN (CORUM) [PMID 12226669]; SRRM1 (CORUM) [PMID 12226669]; SRRM2 (CORUM) [PMID 12226669]; SRRT (CORUM) [PMID 12226669]; SRSF1 (CORUM) [PMID 12226669]; SRSF11 (CORUM) [PMID 12226669]; SRSF2 (CORUM) [PMID 12226669]; SRSF3 (CORUM) [PMID 12226669]; SRSF4 (CORUM) [PMID 12226669]; SRSF5 (CORUM) [PMID 12226669]; SRSF6 (CORUM) [PMID 12226669]; SRSF7 (CORUM) [PMID 12226669]; SRSF9 (CORUM) [PMID 12226669]; SYF2 (CORUM) [PMID 12226669]; TCERG1 (CORUM) [PMID 12226669]; TFIP11 (CORUM) [PMID 12226669]; THOC1 (CORUM) [PMID 12226669].
CTNNBL1 is in a complex with THOC2 (CORUM) [PMID 12226669]; THOC3 (CORUM) [PMID 12226669]; THOC5 (CORUM) [PMID 12226669]; THOC6 (CORUM) [PMID 12226669]; THOC7 (CORUM) [PMID 12226669]; TRA2B (CORUM) [PMID 12226669]; TRIR (CORUM) [PMID 12226669]; TXNL4A (CORUM) [PMID 12226669]; U2AF1 (CORUM) [PMID 12226669]; U2AF2 (CORUM) [PMID 12226669]; U2SURP (CORUM) [PMID 12226669]; USP39 (CORUM) [PMID 12226669]; VIRMA (CORUM) [PMID 12226669]; WBP11 (CORUM) [PMID 12226669]; WTAP (CORUM) [PMID 12226669]; XAB2 (CORUM) [PMID 12226669]; ZNF207 (CORUM) [PMID 12226669].